positive regulation of astrocyte activation
Homo sapiens, Gene Ontology annotations

Any process that increases the frequency, rate or extent of astrocyte activation.

Identifier: GO:0061890
Parent terms: is a positive regulation of astrocyte differentiation; is a positive regulation of cell activation; is a regulation of astrocyte activation; is a positive regulation of neuroinflammatory response
Regulates: positively regulates astrocyte activation
Aspect: biological process
Evidence codes: IMP mutant phenotype; ISS sequence or structural similarity

Genes annotated directly (2):
- TTBK1 (tau tubulin kinase 1): acts upstream of, IMP (occurs in cerebral cortex) PMID:16923168
- MIR142 (microRNA 142): involved in, ISS (occurs in cerebral cortex)
